Organism: Gallus gallus
Source: Gene Ontology annotations
Aspect: molecular function
Evidence codes: IEA electronic annotation

Genes annotated directly (1):
- HYAL1 (hyaluronoglucosaminidase 1): enables, IEA

GO term: chondroitin hydrolase activity
Catalysis of the hydrolysis of hexosaminic linkages in chondroitin, a linear polymer structure composed of the repeating disaccharide unit [->4)-D-glucuronic acid-(1->3)-N-acetyl-D-galactosamine-(1-], also written as [->4GlcUA1->3GalNAc1-].
Identifier: GO:0052757
Synonyms: chondroitin endo-beta-galactosaminidase activity
Parent terms: is a endogalactosaminidase activity
